# O-acetylhomoserine sulfhydrylase activity

Organism: Saccharomyces cerevisiae S288C
Source: Gene Ontology annotations
Aspect: molecular function
Evidence codes: EXP inferred from experiment; IDA direct assay; IEA electronic annotation

Catalysis of the reaction: O-acetyl-L-homoserine + hydrogen sulfide = homocysteine + acetate.

Genes annotated directly (2):
- MET17 (bifunctional cysteine synthase/O-acetylhomoserine aminocarboxypropyltransferase MET17): enables, IDA PMID:36379252; EXP PMID:36455053; IDA PMID:7765825; IEA
- HSU1 (cystathionine gamma-synthase): enables, IDA (part of sulfur compound metabolic process) PMID:36379252; EXP PMID:36455053; IEA

Identifier: GO:0051009
Synonyms: homocysteine synthase
Parent terms: is a O-acetylhomoserine aminocarboxypropyltransferase activity; is a carbon-oxygen lyase activity
